# GO0031091 platelet alpha granule

Organism: Mus musculus
Source: miEAA, miRWalk GO mature

microRNAs (5):
mmu-miR-15a-5p, mmu-miR-362-5p, mmu-miR-340-5p, mmu-let-7b-5p, mmu-miR-758-3p
